Organism: Mus musculus
Source: miEAA, GO Annotations indirect mature

microRNAs (8):
mmu-miR-15a-5p mmu-miR-1194 mmu-miR-3572-3p mmu-miR-434-3p mmu-miR-324-3p mmu-miR-9-5p mmu-miR-129-5p mmu-miR-19b-3p

microRNA set: heparan sulfate proteoglycan biosynthetic process, enzymatic modification (GO:0015015)
